Organism: Homo sapiens
Source: Probes & Drugs

Targets (4):
- OPRD1 (opioid receptor delta 1): cellular pActivity 6.29
- OPRK1 (opioid receptor kappa 1): cellular pActivity 7.89
- OPRL1 (opioid related nociceptin receptor 1): cellular pActivity 9.22
- OPRM1 (opioid receptor mu 1): cellular pActivity 7.55

Compound: PD091247
